# Thalamus

Organism: Mus musculus
Source: Enrichr library Allen Brain Atlas
Set type: genes expressed above or below the brain average in a brain structure
Resource: http://www.brain-map.org/

Up-regulated or higher (334):
Gpr151, Tdo2, Vangl1, Chrna4, Zfhx3, Scube2, Lypd6, Th, Atp11c, Bok, Avpi1, Cacng4, Plekha7, Wnk2, Pheta2, Gabrd, Nid2, Uros, Far2, Rab37, Gabbr2, Sdk2, Amotl1, Necab1, Adamts19,
Or52b4, Flnb, Pkp2, Slc11a1, Tmem131, Trpm6, L1cam, Tsg101, Cdyl, Gata3, Tspan33, Cyp7b1, Retreg1, Cxcl5, Ano1, Musk, Ddah1, Mcub, Timp3, Pde7b, Cnksr3, SLCO1B3, Nt5dc3, Trpc3, Sh3d19,
Pmvk, Rgs8, Spock3, Chst10, Mmgt1, Gabra4, Cacnb2, Rhou, Axin2, Ogfrl1, Themis, Fabp1, Gdf11, Atp10a, Prkcd, Cdhr4, C2ORF88, B4galt5, Xylt2, Kcnj12, Marco, Iyd, Adarb2, Oprd1, Cacng5,
Kcnq3, Grk5, Ntng1, Gpx1, Ccdc134, Gpr12, Zfp423, Fgf16, LHFP, Prc1, Ankrd34c, Ybey, Slitrk6, Nrip3, Dnaaf19, Atxn1, Dcakd, Tafa4, Lamp2, Prkcq, Adgra1, Adra2b, Cit, Gckr, Tbck,
Arsj, Rims3, Epn3, AIM1, Tmem41a, Nup37, Rhobtb3, Plcb4, Rorb, Grid2ip, Abhd12b, Stxbp4, Krt18, Elmo1, Rbm6, St3gal4, Ctnnd1, Ptpn4, Zfp579, Ero1b, Lrrn2, Sema6a, Epha1, Tyrp1, Apbb2,
Tpd52l1, Aqp2, Akr1e1, TP63, Opn1sw, Pdp1, Tln2, Slc29a1, Id4, Nrl, Mrps28, Ppil6, Rab3c, Tspan14, Fam110b, Crlf1, Npr1, Lef1, Camk1d, Kcna4, Clvs2, Shisal1, Trpv4, Crb1, Drd3,
Myo5c, Apln, Zfp804a, Rims2, Clmn, Ppard, Pou5f2, Ces5a, Gjc1, Arl3, Scai, Zdhhc22, C9ORF142, Rttn, Shc1, Capn10, Ccdc136, Gpr153, Shisa9, Entrep1, Fhdc1, Irf8, Hexim1, Hoxb8, Galnt17,
Sptlc2, Shank3, Rora, Ppp4r4, Creg1, Afap1, Gss, SLC35E2B, Cwh43, Ppp2r5d, Acsl3, Iah1, Dsp, Mif4gd, Fem1c, Cacna1c, Rrp9, Rab4a, Tekt5, Ctrc, Tlr9, Vav3, Chst8, Rev1, Cck,
Chrnb2, Snx29, Shc3, Slc25a37, Prkch, Olr1, Shisa6, Rasl11a, Irag1, Cemip2, Ifnb1, Myo1b, Gbx2, Phactr4, Eml3, Sash1, Pstpip1, Abca9, Inpp4b, Mical2, Klk10, Lrrtm1, Gbe1, Chst2, Tanc1,
Palld, Fgd3, Snx31, Pakap, Paqr8, Il9r, Adamts15, Nin, Cntn4, Epo, Glipr2, Nkd1, Opn3, Septin10, Ptpn7, Adgrf5, Inpp5a, Tecta, Kcnc2, Fras1, Dsg3, Samd5, Cacna1g, Cbln4, Phactr2,
Lamc3, Socs6, Trit1, Rgs16, Tcf7l2, Oprm1, Kcnip4, Psmc3, Fign, KIAA1804, Glrx2, Mef2a, Kcnj9, Rell1, Ptprj, Fryl, Dop1a, Bloc1s1, Esyt2, Ogg1, Zmat4, Zap70, C2ORF40, Srgap1, Anapc7,
Gpc1, Prkg2, Tiam1, Or14j1, Zic1, Raver2, Insl6, CLEC18B, Eml1, Rbfox1, F2r, Rreb1, Dagla, Trps1, Tmprss3, Tbc1d25, Gpr4, Tnnt1, Ctnnb1, Grm1, Adarb1, Slc23a2, Nek1, Gdpd5, Surf6,
Lrtm2, Ramp3, Gtf2ird1, Tlcd4, Osbpl5, Tmem163, Kitl, Osbpl3, Plekhg1, Ift57, Agfg1, Syt9, Ttc19, Or6a2, Maob, Kcnj13, Crybb3, Unc5c, Setd7, Rrad, Fah, Pappa2, Gsto2, Hrh3, Secisbp2l,
Ctnnbip1, Iqck, C1ORF95, Prox1, Chml, Ptpn3, Fam20c, Extl3, Dync1li1

Down-regulated or lower (367):
Tmem125, Lmo2, Ccdc83, Prelid3a, Pomc, Kcnc4, Arnt2, Crh, Kcnv2, Terf2ip, Sigmar1, S100a10, Mcrip2, Art5, Tgif2lx1, Atp6v0a4, Art4, Ano9, Rps19, Sv2c, Col6a1, Utrn, Gab2, Hcrtr1, Aurkc,
Negr1, Tpbg, Garin5a, S100a9, Asb5, Fundc1, Cmtm3, Smg5, Serpini1, Ints7, Arhgap26, Dmwd, Dip2c, Gfus, Pla2g2c, Iqsec3, Adcy3, Tnfrsf12a, Stx19, Ankrd28, Srgap3, Tmem44, Vdr, Pkig, Impa2,
Zfp516, Hcn1, Nynrin, Dpf2, Ugp2, Gpt, Kcna3, Erap1, Sgcd, Bckdk, Hoxb13, Akr1d1, Zfp24, Ubl4a, Ly9, Clip4, Tat, Prss22, Rnf139, Ctf1, Crhr1, Gmfb, Crhbp, Col23a1, Slc32a1,
Scamp3, Ppp2r2b, Fastkd5, E2f3, Best2, Ryr2, Rragb, Slamf7, Etv6, Dop1b, Pgd, AKR1C3, Pxn, Slc16a4, Golga7b, Foxb1, Gng11, Reln, Nherf4, Rtl5, Pid1, Tram2, Cdkn2b, Dhrs3, Dhcr7,
C19ORF60, Adam33, Oaz2, Pth1r, Ccn3, Rgs1, Il22ra1, Jam2, Insyn2a, Rax, Dlx2, Adcy7, Eloc, Sytl5, Hand1, Dnd1, Rasgef1c, Cmtm4, Slc35f5, Ido1, Apoc2, Dennd3, Afdn, Tfap2b, Nudt16,
Gjd2, Abhd11, Pctp, Ccl2, CYP4F8, Radil, Dact2, Slc35a4, Rcan1, Rwdd2b, Adrb2, B4galt6, Pfkfb3, Irgc, Socs5, Hlcs, Cblc, LGALS9B, Mapre1, Nuak1, Gtf2h2, Atmin, Gmip, Msrb2, Sema3a,
Cmbl, Ldoc1, Ddit4l, Trappc2l, Tmem128, Creb3l3, Jund, Slc5a2, Mif, L2hgdh, Tlr8, Insl5, Lhx4, Aqp2, Dpysl4, Slc5a3, Soat2, Acat2, Pax9, Det1, Asphd2, Pde4a, Birc5, Rhoq, Htra1, Bcr,
Foxd3, Spag1, Mapk6, Sox5, Ttll12, Slc6a1, Foxj3, Mab21l1, Slc7a5, Slc9a5, Rnf40, C10ORF71, Cd3e, Slc22a5, Cldnd1, Sh2d1b1, Cdk2ap1, Pigp, Mcm3ap, Rbl1, Mtss2, Rbm14, Mlc1, Htr3b, Paics,
Terf1, Ssh2, Coq4, Usp25, Igfbp6, Psenen, Hoxc13, Arhgdig, Htr2a, Penk, Cdh18, Scg3, Il2rb, Uso1, Adamtsl5, Erbb4, Nucb1, Rhbdf1, Lsm2, TAS2R7, Thtpa, Dhh, Hoxd8, Stk40, Greb1l,
Hsd17b2, Fosl2, Cdkn2c, Emx1, Abhd16a, Inpp5f, Pcsk1, Fscn2, Slc35b2, Itpkc, Cnr1, Fgf15, Slc9a6, Entpd6, Prickle3, Rgs10, Dkkl1, Slc19a2, Pabpc4, Arhgef12, Ctss, Tmem218, Pkn1, Cenpq, Htr1b,
Ppm1d, Rapgef4, Uggt2, Ppcs, Mob3b, Cfap68, Gne, Dnajb12, Tmem100, Prkci, Vangl2, Mrps6, C2ORF42, Col6a2, Ngef, Upk1b, Mest, Bid, Ehd2, Chek1, Cd80, Lair1, Prmt9, Atp2b4, Glis2,
Parm1, Fbln2, Kpna1, Gcnt2, Sfrp1, Hsd17b11, Gpr85, Tulp4, Zfp654, Brd8, KIAA0895, Lhx5, Thbd, Kcnt1, Tnpo1, Slc26a8, Csk, Dok5, Mmp9, Fosl1, Tmem97, Mthfd2, Adra1a, Htr1a, Bdkrb1,
Pcdh7, Mc4r, Gba1, Ihh, Capza3, Aldh1l2, Btk, FAM205A, Hrh1, Top2b, Pfdn1, Slc26a6, Bach1, Gad1, Rpap1, Washc1, Rps12, Alcam, Lias, Syt12, Adgrl2, Hpcal1, Taf1d, Ssbp2, Fgfrl1,
S1pr1, Pfkfb4, Itfg1, Kifc1, Pgr, Itga10, Wdr18, Cdkn1a, Ppid, Sorcs1, Pip, Pcdhb14, Fhl5, Shh, Lgr5, Ptpru, Zdhhc13, Sla, Arpc2, Pdgfd, Clec12a, Hspa14, Omg, Cyp7a1, Bean1,
Ptch1, Nsmce1, Dmbx1, C17ORF62, MS4A6A, Traf7, Agtr1a, Slc27a2, Gpr45, Plscr4, Il11ra1, Snrnp27, Efhd1, C12ORF43, Kcnk13, Fgf14
